Organism: Homo sapiens
Source: Gene Ontology annotations
Aspect: biological process
Evidence codes: IBA biological aspect of ancestor; IDA direct assay; IEA electronic annotation; IMP mutant phenotype; ISS sequence or structural similarity; NAS non-traceable author statement; TAS traceable author statement

Genes annotated directly (36):
- GNAI1 (G protein subunit alpha i1): involved in, NAS PMID:11976690
- KCTD8 (potassium channel tetramerization domain containing 8): involved in, IBA
- GRK6: involved in, TAS PMID:8077221
- PDCL (phosducin like): involved in, TAS PMID:10095058; IEA
- RGS2 (regulator of G protein signaling 2): involved in, TAS PMID:10747990
- RGS9 (regulator of G protein signaling 9): involved in, TAS PMID:9765512; IEA
- RGS4 (regulator of G protein signaling 4): involved in, TAS PMID:10747990
- ZDHHC7 (zDHHC palmitoyltransferase 7): involved in, IMP PMID:19001095; IBA
- RIC8B (RIC8 guanine nucleotide exchange factor B): acts upstream of or within, IDA PMID:12652642
- GPR158: involved in, IDA PMID:36996198
- RGS11 (regulator of G protein signaling 11): involved in, TAS PMID:9789084; IEA
- GRK1: involved in, TAS PMID:1656454; IEA
- PLCB1 (phospholipase C beta 1): involved in, ISS; IEA
- RGS12 (regulator of G protein signaling 12): involved in, TAS PMID:9651375; IBA
- ZDHHC3 (zDHHC palmitoyltransferase 3): involved in, IMP PMID:19001095; IBA; IEA
- KCTD16 (potassium channel tetramerization domain containing 16): involved in, IBA
- SLC24A4 (solute carrier family 24 member 4): acts upstream of, ISS (occurs in hypothalamus; occurs in neuron)
- RGS6 (regulator of G protein signaling 6): involved in, TAS PMID:10083744; IEA
- RGS3 (regulator of G protein signaling 3): involved in, TAS PMID:9858594
- ADCYAP1 (adenylate cyclase activating polypeptide 1): involved in, IDA PMID:11175907
- FRMPD1 (FERM and PDZ domain containing 1): involved in, IMP PMID:18566450
- RGS14 (regulator of G protein signaling 14): involved in, NAS PMID:11976690; TAS PMID:9168931; IEA; IBA
- GRK4: involved in, TAS PMID:1338872
- KCTD12 (potassium channel tetramerization domain containing 12): involved in, IBA
- GRK5: involved in, TAS PMID:8288567; IEA
- RGS20 (regulator of G protein signaling 20): involved in, TAS PMID:9748279
- USP20 (ubiquitin specific peptidase 20): involved in, IMP PMID:19424180; IBA
- TULP3 (TUB like protein 3): acts upstream of or within, IDA PMID:28154160; IMP PMID:28154160 | involved in, IDA PMID:20889716
- GIT2 (GIT ArfGAP 2): involved in, TAS PMID:10896954; IBA
- GIT1 (GIT ArfGAP 1): involved in, TAS PMID:9826657; IBA; IEA
- RGS5 (regulator of G protein signaling 5): involved in, TAS PMID:10471929
- RGS16 (regulator of G protein signaling 16): involved in, TAS PMID:10747990
- DYNLT1 (dynein light chain Tctex-type 1): involved in, ISS
- GNG7 (G protein subunit gamma 7): involved in, TAS PMID:9600093
- GNG4 (G protein subunit gamma 4): involved in, TAS PMID:7665596
- USP33 (ubiquitin specific peptidase 33): involved in, IMP PMID:19363159; IMP PMID:19424180; IBA

Genes annotated directly: involved in, IEA (8):
- GRK7
- ITGB3 (integrin subunit beta 3)
- PDC (phosducin)
- RAMP1 (receptor activity modifying protein 1)
- RAMP2 (receptor activity modifying protein 2)
- RAMP3 (receptor activity modifying protein 3)
- RGS10 (regulator of G protein signaling 10)
- RGS7 (regulator of G protein signaling 7)

Complexes and other annotated entities (1):
- GNAI1-RGS14, Gi-signalling regulatory complex: involved in, NAS PMID:11976690

Further genes annotated to more specific terms (116):
- ACKR5 (atypical chemokine receptor 5)
- ACP3 (acid phosphatase 3)
- ADA (adenosine deaminase)
- ADM (adrenomedullin)
- ADORA1 (adenosine A1 receptor)
- ADRB2 (adrenoceptor beta 2)
- AGRP (agouti related neuropeptide)
- APELA (apelin receptor early endogenous ligand)
- APLN (apelin)
- APLNR (apelin receptor)
- APLP1 (amyloid beta precursor like protein 1)
- APP (amyloid beta precursor protein)
- ARR3 (arrestin 3)
- ARRB1 (arrestin beta 1)
- ARRB2 (arrestin beta 2)
- ASIP (agouti signaling protein)
- ATP2B4 (ATPase plasma membrane Ca2+ transporting 4)
- BECN2 (beclin 2)
- BICD1 (BICD cargo adaptor 1)
- C3 (complement C3)
- CALCA (calcitonin related polypeptide alpha)
- CAMK2A (calcium/calmodulin dependent protein kinase II alpha)
- CAMKMT (calmodulin-lysine N-methyltransferase)
- CAV2 (caveolin 2)
- CCL5 (C-C motif chemokine ligand 5)
- CHGA (chromogranin A)
- CRTC3 (CREB regulated transcription coactivator 3)
- CRY1 (cryptochrome circadian regulator 1)
- CXCL8 (C-X-C motif chemokine ligand 8)
- DRD2 (dopamine receptor D2)
- DRD3 (dopamine receptor D3)
- DTNBP1 (dystrobrevin binding protein 1)
- EDN1 (endothelin 1)
- F2 (coagulation factor II, thrombin)
- GAS2L2 (growth arrest specific 2 like 2)
- GIPR (gastric inhibitory polypeptide receptor)
- GNAI2 (G protein subunit alpha i2)
- GNAT1 (G protein subunit alpha transducin 1)
- GPER1
- GPRASP1
- GRK2
- GRK3
- GRM5 (glutamate metabotropic receptor 5)
- GRP (gastrin releasing peptide)
- GSK3A (glycogen synthase kinase 3 alpha)
- GTF2H2 (general transcription factor IIH subunit 2)
- GUCY2D (guanylate cyclase 2D, retinal)
- GUCY2F (guanylate cyclase 2F, retinal)
- HIF1A (hypoxia inducible factor 1 subunit alpha)
- INPP5A (inositol polyphosphate-5-phosphatase A)
- INSL5 (insulin like 5)
- KLK14 (kallikrein related peptidase 14)
- KLK5 (kallikrein related peptidase 5)
- KLK6 (kallikrein related peptidase 6)
- LRRK2 (leucine rich repeat kinase 2)
- LY6G6E (lymphocyte antigen 6 family member G6E (pseudogene))
- MGLL (monoglyceride lipase)
- MGRN1 (mahogunin ring finger 1)
- MIR1-1 (microRNA 1-1)
- MIR101-1 (microRNA 101-1)
- MIR133A1 (microRNA 133a-1)
- MIR20A (microRNA 20a)
- MIR30E (microRNA 30e)
- MRAP (melanocortin 2 receptor accessory protein)
- MRAP2 (melanocortin 2 receptor accessory protein 2)
- NECAB2 (N-terminal EF-hand calcium binding protein 2)
- NMT1 (N-myristoyltransferase 1)
- NMT2 (N-myristoyltransferase 2)
- NOS1 (nitric oxide synthase 1)
- NRXN1 (neurexin 1)
- PADI2 (peptidyl arginine deiminase 2)
- PALM (paralemmin)
- PDE2A (phosphodiesterase 2A)
- PDE3A (phosphodiesterase 3A)
- PDE3B (phosphodiesterase 3B)
- PDE4B (phosphodiesterase 4B)
- PDE4D (phosphodiesterase 4D)
- PDE6G (phosphodiesterase 6G)
- PDE6H (phosphodiesterase 6H)
- PHB1 (prohibitin 1)
- PKD2 (polycystin 2, transient receptor potential cation channel)
- PLEK (pleckstrin)
- POMC (proopiomelanocortin)
- PPP1R9B (protein phosphatase 1 regulatory subunit 9B)
- PPP3CA (protein phosphatase 3 catalytic subunit alpha)
- PRKCA (protein kinase C alpha)
- PRKCB (protein kinase C beta)
- PRKD1 (protein kinase D1)
- PRMT5 (protein arginine methyltransferase 5)
- RACK1 (receptor for activated C kinase 1)
- RGS1 (regulator of G protein signaling 1)
- RGS13 (regulator of G protein signaling 13)
- RGS17 (regulator of G protein signaling 17)
- RGS18 (regulator of G protein signaling 18)
- RGS19 (regulator of G protein signaling 19)
- RGS21 (regulator of G protein signaling 21)
- RGS8 (regulator of G protein signaling 8)
- RLN3 (relaxin 3)
- RNF113A (ring finger protein 113A)
- ROBO1 (roundabout guidance receptor 1)
- ROCK1 (Rho associated coiled-coil containing protein kinase 1)
- ROCK2 (Rho associated coiled-coil containing protein kinase 2)
- RPGRIP1L (RPGRIP1 like)
- SAG (S-antigen visual arrestin)
- SERPINE1 (serpin family E member 1)
- SH2B3 (SH2B adaptor protein 3)
- SLC39A14 (solute carrier family 39 member 14)
- SLIT2 (slit guidance ligand 2)
- SLIT3 (slit guidance ligand 3)
- SNCA (synuclein alpha)
- SYP (synaptophysin)
- TREM2 (triggering receptor expressed on myeloid cells 2)
- UBQLN2 (ubiquilin 2)
- ULK4 (unc-51 like kinase 4)
- VPS35 (VPS35 retromer complex component)
- YWHAB (tyrosine 3-monooxygenase/tryptophan 5-monooxygenase activation protein beta)

GO term: regulation of G protein-coupled receptor signaling pathway
Any process that modulates the frequency, rate or extent of G protein-coupled receptor signaling pathway.
Identifier: GO:0008277
Synonyms: regulation of G protein coupled receptor protein signaling pathway; regulation of G protein coupled receptor protein signalling pathway; regulation of G-protein coupled receptor protein signaling pathway; regulation of G-protein coupled receptor protein signalling pathway; regulation of G-protein-coupled receptor protein signalling pathway; regulation of GPCR protein signaling pathway
Parent terms: is a regulation of signal transduction
Regulates: regulates G protein-coupled receptor signaling pathway
Child terms with annotated genes: regulation of opsin-mediated signaling pathway (11); protein kinase C deactivation (1); negative regulation of G protein-coupled receptor signaling pathway (74); positive regulation of G protein-coupled receptor signaling pathway (41); regulation of dopamine receptor signaling pathway (12); regulation of adenosine receptor signaling pathway (3); regulation of chemokine-mediated signaling pathway (13); regulation of thrombin-activated receptor signaling pathway (3); regulation of adenylate cyclase-inhibiting adrenergic receptor signaling pathway (3); regulation of adenylate cyclase-activating G protein-coupled receptor signaling pathway (20); regulation of angiotensin-activated signaling pathway (4); regulation of phospholipase C-activating G protein-coupled receptor signaling pathway (9); regulation of G protein-coupled receptor internalization (6); regulation of endocannabinoid signaling pathway (2); regulation of opioid receptor signaling pathway (3)
